Organism: Homo sapiens
Source: ChEA3 tissue library, muscle
Content: genes co-expressed with the factor in samples of this tissue

Co-expressed genes (300):
ZRANB3, LINS1, TRDMT1, ZNF44, CEP76, AFG1L, ANGEL2, AFG2A, FERRY3, NEDD4, USP37, RP11-1264N5.1, ZNF736, SHPRH, DPH6, DNM3, TBC1D31, CTD-3105H18.14, KATNAL2, NOL9, AC000367.1, FBXL4, CCDC66, PUS10, ZFAND4,
MCM9, METTL8, TCEANC, AC073052.1, USP8, FANCM, RP11-9J18.1, ZNF426, MIGA1, ORC2, ZNF484, CPSF2, ZNF562, DFFB, UTP15, MTO1, TUBGCP5, ZNF546, SLC25A16, RP11-454F8.2, ZNF568, MTFMT, ZNF280D, ZNF121, ZNF347,
ZFP14, MAPKAPK5, PIK3C3, LRRC34, DNAI4, TTL, TYW5, MTHFD2L, THADA, PDE6A, ZNF780A, DLEU1, TTC34, ZNF829, APLF, KIAA0825, CCDC144BP, ZNF527, GRM6, AGO3, RP11-44F14.1, AC110926.4, ZNF506, ZNF440, RP11-646I6.3,
GTPBP10, CTD-2026D20.3, RANBP2, RP11-58E21.1, ZNF81, ESCO1, ZC3H12D, TMEM161B, METTL2B, RP11-386I23.1, TPRXL, QTRT2, ZNF583, WBP2NL, GK5, PDE12, FMO5, CASP8, ZNF675, PCF11, FBXL20, SNX13, ZNF891, RUFY2, WDR7,
INTS6, SANBR, ZNF776, ABRAXAS1, TMC2, RP11-453N18.1, RGPD8, ZNF557, ANKRD26, SLC38A6, ZNF264, HYKK, TOR1AIP2, ZNF717, MTAP, POC1B, IHO1, ZNF441, LRIG2, ZNF37A, ZKSCAN5, SFXN2, DGKE, ZNF283, KIF27,
ZFP30, ZNF548, VPS13B, FAM227B, ZNF639, TPK1, FBXO22, MEGF11, CCDC171, KANSL1L, ICE2, DNTTIP2, MRPL42, ZBTB25, FNTA, SLC35A3, CARF, RP11-617J18.1, RP11-124L9.2, GALK2, ZNF493, ZNF470, GABPB2, ANKAR, RP11-226E21.4,
ZNF529, POLK, MTPAP, ASCC1, ZBTB37, PIAS2, RP11-176H8.1, AP3B2, ZNF383, ZNF585B, PAXIP1, RP11-455G16.1, THAP5, PALS2, RFTN2, DNAJC24, RTTN, ARFGEF1, PPIP5K2, POFUT3, GCSAML, RP1-76C18.1, TCEANC2, ZNF782, POU5F2,
SLC60A2, RP11-484L7.2, RP11-385D13.1, ZNF419, GMEB1, RSBN1L, ZNF791, ZNF766, TCF23, RP11-307A17.2, ERVW-1, ATR, VCPIP1, YTHDC2, GFI1B, CCDC7, ANKLE1, RP11-111M22.2, TIGD1, SPINK9, GDAP2, ZNF430, PTH2R, ZNF26, AC008072.1,
RBM28, ZNF605, PUS7L, TRIP11, ZNF250, TMEM236, CD160, INPP5B, AL354822.1, MBD5, ENPP3, ZNF225, VTI1A, MLANA, BCLAF3, EIF4E, SGK3, MPLKIP, ZNF844, LRRC57, AKR1B15, RP11-333E13.4, CEP97, KIN, TPH2,
SLC22A25, GVQW1, RP11-1023L17.1, TMEM116, CLN5, RP11-507M3.1, RPS6KA5, SSTR2, TEX9, C12orf60, ZNF100, USP16, LTN1, ZNF808, ZNF571, HAUS3, EXOSC6, BCAS3, GLB1L3, AASDH, KIF6, TMEM106B, ZCCHC8, NAPG, ZNF573,
DGKG, GTF2H2C, GIGYF2, PAPOLG, THAP6, UGT1A1, GPALPP1, GRK7, HYCC2, SLA2, ZNF540, CATSPERG, REDIC1, SMAD2, ALG11, ANAPC1, SLC14A2, CHP2, TADA2A, MCM8, PLPP2, BAZ2B, ZNF483, C4BPB, KCTD18,
ERCC6L2, RP11-551L14.4, ZNF674, PATE4, RPAP2, MGA, CYB5R4, INSL6, SLC35E3, CYB5R5, CCDC125, TSEN2, ZNF37BP, ZNF200, MCF2L2, HOOK3, WDR17, N4BP2L2, PGGT1B, CTD-2554C21.2, CEP128, CEP57L1, ANXA13, TMEM154, ZNF480

Transcription factor: ZNF799 (zinc finger protein 799)
